Coagulation Protein Disorders
Homo sapiens, Rat Genome Database disease ontology annotations

Hemorrhagic and thrombotic disorders resulting from abnormalities or deficiencies of coagulation proteins.

Identifier: DOID:9004931
Synonyms: blood coagulation factor deficiencies; coagulation protein disease; Coagulation Protein Disorder; Coagulation Protein Disorders; coagulation proteins disorder
Parent terms: is a blood coagulation disease
Child terms with annotated genes: thrombophilia due to activated protein C resistance (4); combined deficiency of vitamin K-dependent clotting factors 2 (1); factor VIII deficiency (24); hemophilia B (3); von Willebrand's disease (9); factor XIII deficiency (3); factor VII deficiency (2); factor V deficiency (5); factor X deficiency (1); factor XI deficiency (1); factor XII deficiency (1); prothrombin deficiency (6); congenital afibrinogenemia (5); Congenital Plasminogen Deficiency (1); Pseudoxanthoma Elasticum-Like Disorder with Multiple Coagulation Factor Deficiency (1)
Evidence codes: IAGP association of genotype and phenotype

Genes annotated directly (1):
- GGCX (gamma-glutamyl carboxylase): IAGP PMID:9845520

Further genes annotated to more specific terms (48):
ABCB11 ACVRL1 ATP6AP1 C3 C5 CD40LG CDH15 CFB CFI CFP F10 F11 F12 F13A1 F13B F2 F3 F5 F7 F8 F9 FCGR2A FGA FGB FGG
GP1BA HLA-DQA1 HMOX1 IFNG IFNL4 IL10 ITGA2 ITGA2B LMAN1 MCFD2 MTHFR PLAT PLAU PLG PROC PROS1 PWWP3B TFPI TGFB1 TUBB1 UBE2NL VKORC1 VWF
